Organism: Homo sapiens
Source: Harmonizome dataset GO Biological Process Annotations
Set type: biological process
Association: gene-biological process associations from curated gene annotations
Measurement: association by literature curation

Genes (15):
- ANXA2 (annexin A2)
- APOC1 (apolipoprotein C1)
- APOC2 (apolipoprotein C2)
- APOC3 (apolipoprotein C3)
- ARF6 (ARF GTPase 6)
- ATXN2 (ataxin 2)
- DLG4 (discs large MAGUK scaffold protein 4)
- LRRTM1 (leucine rich repeat transmembrane neuronal 1)
- LRRTM2 (leucine rich repeat transmembrane neuronal 2)
- MTMR2 (myotubularin related protein 2)
- PICALM (phosphatidylinositol binding clathrin assembly protein)
- PROM2 (prominin 2)
- RABGEF1 (RAB guanine nucleotide exchange factor 1)
- RAC1 (Rac family small GTPase 1)
- UNC119 (unc-119 lipid binding chaperone)

Set: negative regulation of receptor-mediated endocytosis
Any process that stops, prevents, or reduces the frequency, rate or extent of receptor mediated endocytosis, the uptake of external materials by cells, utilizing receptors to ensure specificity of transport. (Gene Ontology, GO_0048261)
Link: http://amigo.geneontology.org/amigo/term/GO:0048261
